# hsa-miR-488

Organism: Homo sapiens
Source: Harmonizome dataset TargetScan Predicted Nonconserved microRNA Targets
Set type: microRNA
Association: target gene-microRNA associations predicted using nonconserved miRNA seed sequences
Measurement: association by computational motif search

microRNA 488. microRNAs (miRNAs) are short (20-24 nt) non-coding RNAs that are involved in post-transcriptional regulation of gene expression in multicellular organisms by affecting both the stability and translation of mRNAs. miRNAs are transcribed by RNA polymerase II as part of capped and polyadenylated primary transcripts (pri-miRNAs) that can be either protein-coding or non-coding. The primary transcript is cleaved by the Drosha ribonuclease III enzyme to produce an approximately 70-nt stem-loop precursor miRNA (pre-miRNA), which is further cleaved by the cytoplasmic Dicer ribonuclease to generate the mature miRNA and antisense miRNA star (miRNA*) products. The mature miRNA is incorporated into a RNA-induced silencing complex (RISC), which recognizes target mRNAs through imperfect base pairing with the miRNA and most commonly results in translational inhibition or destabilization of the target mRNA. The RefSeq represents the predicted microRNA stem-loop. [provided by RefSeq, Sep 2009] (NCBI Entrez Gene Database, 574441)

Genes (542):
TM6SF2, TACC3, ZNF563, TTC9C, FRYL, UBC, SMIM8, CEP170, CTSC, EFCAB12, GPSM2, GTPBP3, MDFIC, ARSB, DCUN1D5, ZNF439, RFLNB, ABHD17B, SPDYE3, AEBP2, HOOK1, IER3IP1, SEC61G, DSE, ENAM,
ZNF136, KIF18A, CADPS2, OGFOD3, MACROH2A2, TIA1, TMOD2, POU4F1, NFXL1, MYO1B, SLC22A23, SETD4, ZNF780B, ATAT1, NDFIP2, BTN3A1, TLCD3A, TACSTD2, KLHL8, KRTAP1-3, PHACTR4, TRIM58, MICAL3, RASGRP3, FAM13B,
SPDYE1, SPDYE6, SERPIND1, BIVM, SPDYE5, SRD5A3, PAK3, TMEM225B, DDX4, LCOR, MMP1, ARPC5, POPDC3, SERINC1, IL6ST, PDC, TRAM1L1, RDH12, MYLK3, NAT8, INTS9, REDIC1, ASCC2, OLFML1, PTBP2,
MAST4, MTURN, FERMT1, RTN4IP1, OR2H1, ABI3BP, RAB23, PIGK, PCDHB4, SGO1, MPZL3, CAV2, AP3S2, POLR1D, DOP1B, GPRASP1, SLC14A1, SCIN, SLC19A3, CYTIP, TDRD6, LHFPL3, FCN3, TCP1, INPP4B,
GATA6, TAGAP, PELI2, IGF1, ARHGAP15, HLA-DQA2, SLF2, ARPIN-AP3S2, ERVFRD-1, GORAB, SLC35D3, NKAIN2, NELFCD, SFTPA2, FBN1, RICTOR, KRT12, BTN3A3, C1orf116, SFTPA1, RERG, EHD4, COG5, USP24, NETO2,
AIDA, BCL7A, H1-10, C9orf57, FGD5, YTHDF3, ANKRD36, SDHD, ZNF280D, ATG4C, SUOX, PCDHB16, NIPAL2, NEDD1, CYRIB, BTN3A2, SYN2, ME1, VPS29, ODAD2, PLP2, NUP210, CAB39L, TMEM232, CDYL,
C1GALT1, NARS2, ADAMTS18, ANKS1B, BORCS7, COL11A1, FAM114A1, DLG2, SLC1A2, SYTL4, TRMT1L, RNGTT, AOAH, GLI2, C9orf72, TOMM70, MISO1, SLC9C2, VAMP7, GDPD4, ZNF3, FMNL2, FJX1, RPA4, ZSWIM3,
GDF10, ZBTB2, MCIDAS, ZSCAN2, NSUN6, ERMN, MXRA5, EIF2AK1, SLC45A2, ZIC5, PEX3, ADAM9, URB2, PHLDB2, PRR5L, SLC6A15, GTPBP10, PURA, CISH, FAM114A2, TSFM, PAK6, MMP28, SLC7A1, SPACA5B,
GYG2, SLC35A5, DCX, CAPZA2, FGD4, MAPK13, C1orf56, EPPIN-WFDC6, EHHADH, IREB2, FDX1, TRIM56, ZC3H12A, SECISBP2, VAMP4, KRTAP4-8, ZNF195, TCAF1, SPACA5, XRN2, MBTD1, MYO5C, PPP1R3A, GUF1, SESN3,
POFUT3, SYF2, GJB7, RNF139, ARPP19, DCAF13, PGLS, ZDBF2, MCCC1, CEP126, THEMIS, CYS1, PRRG1, PDE1C, CHRM5, FUT2, AMMECR1L, ADGRF4, PNPT1, CAVIN3, ADGRF2P, MRE11, TBX3, ZNF502, RAPGEF6,
TAF2, ROR2, RERGL, KLHL5, BTC, ARLN, KHDRBS3, KCNAB1, DKK3, ABCD2, CLEC4F, ATP5MF, IGSF5, DSG2, RPAP1, GRAMD2B, CDKL4, XKR8, RPL36A, CLVS1, PAEP, LRP12, HMGXB4, ATM, RNF135,
HLA-DPA1, NRXN3, ZNF227, ENTPD1, STK32B, PHF8, RELCH, KCNA3, MTRNR2L7, CPLX2, CLSPN, SLC37A1, WDR72, RAB27B, PCDH18, ZNF473, CLEC1A, CTLA4, RNASE6, AQP4, SRPRB, EFCAB5, PRKDC, RPS6KB1, GLRB,
CYP7B1, HAUS2, VAMP8, CEP78, STK26, ZNF182, PLGLB1, DEFA6, SMIM11, RPL15, GOLGA4, ING1, CKAP5, SNRPE, CDH12, GPR12, MPZL1, MAPK9, PTPRO, SLC25A17, TSBP1, OSBPL9, CCDC146, LRRC58, ICOSLG,
MRPL50, HKDC1, ABHD10, UPF3A, MMP16, WIF1, MUC21, SESTD1, GNG12, FRMD4B, SBSPON, ZNF319, PLGLB2, PHACTR3, SETD6, ARHGEF35, OAS2, RAB5A, TBC1D30, ZNF114, RGCC, WDR45B, SACM1L, RAB4A, GRIA3,
PWWP2A, GRAMD1C, YME1L1, ENDOV, LYAR, FKBP1A, SCAI, NTAQ1, WWC2, CACYBP, SBDS, NFATC2IP, HIF1A, ST3GAL5, SMC2, RBM4, POGLUT1, PLEKHG7, POU3F4, HMGB1, PDE4DIP, ZNF25, SLC4A7, SENP6, SGO2,
FAH, AQP1, ZC3H7A, SFRP1, CNOT1, ADARB2, KHDRBS2, SLC19A4P, CYP3A4, AQR, MTF1, PPM1A, BDP1, PCDHAC1, NOTCH2, GNPDA2, COL4A4, PVR, PDCL, SDCBP2, GTF3C3, ZNF83, CWC27, ZNF432, EXD2,
EFHD1, CPED1, VAT1L, CYB5R5, ZNF12, RABGGTB, ZNF160, AK4, TRMT2B, RSPO2, TMEM71, NSL1, FBXL5, WDR20, GPR171, CCNE2, GANC, RO60, TMEM151A, ARL10, KCNN3, AKR1B1, CHODL, C8orf44, KLHL15,
AGMO, ANKRD13C, TPK1, TMEM86A, MPPED2, AHCY, DAD1, EIF3J, DPH7, SKP1, STON1, SNTB2, GEMIN8, MTMR4, KLHL13, PHIP, MED1, UPK1B, P4HA1, STK39, LINC02898, ZNF483, SPIN2B, SEH1L, SRC,
EBF1, CDC7, DDX55, ATXN3, C20orf202, ZFP30, MSL1, APPBP2, SEC16A, GABRG3, SLCO1B1, CD8A, AMMECR1, CRHBP, TMEM167A, CD200R1, PCSK6, CAMSAP2, SLC37A3, MEAF6, ADAM23, TAF5L, CRYBG1, JADE3, C6orf120,
RPF1, SPIN2A, GDE1, ELK1, PRKD1, DISC1, HAPLN1, MID1, PPTC7, GPR137B, ZNF37A, MUC15, NPTN, ZNF471, CCPG1, LACC1, AKAP13, BRWD1, TLR7, AMD1, NEURL1B, FAM169BP, CHRM1, PTDSS1, KCMF1,
CXCL13, HSD17B13, KRTAP19-8, ZNF80, ZNF135, ICMT, LDB1, CADPS, ABRAXAS1, SOX5, NAF1, PSMD5, SPTSSB, TRAF7, HDAC9, SPTY2D1, TFB2M, ZNF605, CELF3, DCAF12L2, CLSTN3, ATXN7L1, LCA5, TAFA5, PSORS1C1,
TBC1D23, HYCC1, HOXA1, POP4, NAA38, TSEN34, PTPRM, FRS2, ACSL6, RHBDD1, COQ5, PAPOLB, ANGPTL1, SRPK1, PPP1R2, PDGFC, PSMB11

Link: http://www.targetscan.org/cgi-bin/targetscan/vert_70/targetscan.cgi?mirg=hsa-miR-488
